Organism: Homo sapiens
Source: Enrichr library Jensen TISSUES
Set type: genes or proteins expressed in a tissue or cell type
Resource: http://tissues.jensenlab.org/

Genes (18):
KRT83, RCN2, MOGS, GTSF1, DDX6, SPATA19, PPCDC, CDYL2, PEG3, NME1-NME2, DEFB107B, 18S, MT-CYB, GINS2, DRC4, SUPT16H, AKR1C2, CDK11A

Set: Gametocyte
